Organism: Homo sapiens
Source: Alliance of Genome Resources disease annotations
Evidence codes: IEP expression pattern

Associated genes (1):
- INHA (inhibin subunit alpha): marker, IEP PMID:17414107

Disease: Sertoli-Leydig cell tumor
A sex cord-gonadal stromal tumor characterized by variable proportions of Sertoli cells, Leydig cells, primitive gonadal stroma and/or heterologous elements located in the ovaries and testicles.
Identifier: DOID:2997
Synonyms: androblastoma; Androblastomas; Arrhenoblastoma; Sertoli-Leydig cell tumors
Parent terms: is a sex cord-gonadal stromal tumor
